# CXXC1 (CXXC finger protein 1) (part 3 of 4)

Organism: Homo sapiens
Source: GTRD 20.06
Method: at least one ChIP-seq meta-cluster of the factor in the promoter, -1000 to +100 bp from the transcription start site

Bound genes, continued:
KCNA3, KCNAB2, KCNC3, KCNC4, KCNC4-DT, KCNH3, KCNIP2, KCNIP2-AS1, KCNJ2, KCNJ2-AS1, KCNJ5-AS1, KCNK10, KCNK5, KCNMA1, KCNQ1OT1, KCNQ3, KCNS3, KCTD10, KCTD11, KCTD12, KCTD13, KCTD15, KCTD18, KCTD2, KCTD20,
KCTD21, KCTD3, KCTD5, KCTD6, KCTD7, KCTD9, KDELR1, KDELR2, KDM1B, KDM2A, KDM2B, KDM3B, KDM4A, KDM4B, KDM4C, KDM4D, KDM5A, KDM5C, KDM6A, KDM6B, KDM7A, KDM7A-DT, KDM8, KDSR, KDSR-DT,
KEAP1, KEL, KGD4, KHDC1, KHDC1-AS1, KHDC4, KHDRBS1, KHDRBS3, KHNYN, KHSRP, KIAA0232, KIAA0319L, KIAA0513, KIAA0586, KIAA0753, KIAA0825, KIAA1143, KIAA1191, KIAA1586, KIAA1958, KIAA2013, KICS2, KIDINS220, KIF11, KIF13A,
KIF13B, KIF14, KIF15, KIF16B, KIF18A, KIF18B, KIF1B, KIF1C, KIF20A, KIF21A, KIF21B, KIF23, KIF23-AS1, KIF2A, KIF3A, KIF3B, KIF7, KIF9, KIFBP, KIFC2, KIN, KIRREL1, KIZ, KLC2, KLC4,
KLF10, KLF13, KLF15, KLF16, KLF3, KLF4, KLF6, KLF7, KLF8, KLHDC1, KLHDC10, KLHDC2, KLHDC3, KLHDC4, KLHDC8A, KLHDC8B, KLHL12, KLHL17, KLHL18, KLHL2, KLHL20, KLHL21, KLHL22, KLHL24, KLHL25,
KLHL26, KLHL27, KLHL28, KLHL42, KLHL5, KLHL7, KLHL8, KLHL9, KLLN, KLRG1, KMT2A, KMT2B, KMT2C, KMT2D, KMT2E, KMT5A, KMT5B, KMT5C, KNDC1, KNOP1, KNSTRN, KNTC1, KPNA1, KPNA2, KPNA3,
KPNA4, KPNA6, KPNB1, KPNB1-DT, KPTN, KRABD3, KRABD4, KRAS, KRCC1, KRI1, KRIT1, KRR1, KRT10, KRT10-AS1, KRT8P12, KRTAP9-6, KRTCAP2, KSR1, KTI12, KTN1, KTN1-AS1, KXD1, KYAT1, L2HGDH, L3HYPDH,
L3MBTL1, L3MBTL2, L3MBTL3, L3MBTL4, LACC1, LACTB, LACTB2, LACTB2-AS1, LAIR1, LAMC1, LAMP1, LAMTOR1, LAMTOR2, LAMTOR3, LAMTOR4, LAMTOR5, LAMTOR5-AS1, LANCL1, LANCL2, LAP3, LAPTM4A, LARP1, LARP1B, LARP4, LARP4B,
LARP4B-DT, LARP6, LARS2, LAS1L, LASP1, LAT2, LATS1, LATS2, LBHD1, LBR, LBX2, LCA5L, LCLAT1, LCMT1, LCMT1-AS1, LCMT2, LCOR, LCORL, LCP1, LDAF1, LDAH, LDB1, LDHA, LDHB, LDLR,
LDLRAD4, LEF1, LEF1-AS1, LEMD2, LEMD3, LENG8, LENG8-AS1, LENG9, LEO1, LEPR, LEPROT, LEPROTL1, LERFS, LETM1, LETM2, LETMD1, LFNG, LGALS8, LGALSL, LGMN, LGR4, LGR6, LHFPL2, LHPP, LHX4,
LIAS, LIAT1, LIG1, LIG3, LIG4, LIMD1, LIMD2, LIME1, LIMK2, LIMS1, LIN52, LIN54, LIN7B, LIN7C, LIN9, LINC00114, LINC00240, LINC00471, LINC00472, LINC00629, LINC00667, LINC00680, LINC00847, LINC00863, LINC00881,
LINC00886, LINC00910, LINC01003, LINC01089, LINC01126, LINC01134, LINC01144, LINC01145, LINC01229, LINC01275, LINC01336, LINC01347, LINC01359, LINC01409, LINC01431, LINC01465, LINC01547, LINC01558, LINC01569, LINC01572, LINC01635, LINC01686, LINC01703, LINC01779, LINC01816,
LINC01844, LINC01962, LINC01970, LINC02018, LINC02166, LINC02175, LINC02202, LINC02226, LINC02288, LINC02321, LINC02352, LINC02356, LINC02361, LINC02363, LINC02453, LINC02482, LINC02614, LINC02709, LINC02722, LINC02739, LINC02777, LINC02798, LINC02846, LINC02851, LINC02980,
LINC03009, LINC03014, LINC03015, LINC03100, LINC03143, LINC03235, LINS1, LIPE, LIPT1, LIPT2, LIPT2-AS1, LITAF, LITATS1, LIX1L-AS1, LLGL2, LMAN1, LMAN2, LMAN2L, LMBR1, LMBR1L, LMBRD2, LMF1, LMF2, LMLN, LMNA,
LMNB2, LMNTD2, LMO2, LMO4, LMO7, LMO7-AS1, LMTK2, LNCMB1, LNP1, LNPEP, LNPK, LOC100130357, LOC100130612, LOC100288637, LOC100289230, LOC100422399, LOC100505942, LOC100506235, LOC100507250, LOC100652758, LOC100996437, LOC100996660, LOC101926907, LOC101927609, LOC101927687,
LOC101927702, LOC101927793, LOC101927993, LOC101928053, LOC101929270, LOC101929566, LOC101929609, LOC102723324, LOC102724594, LOC105274304, LOC105369147, LOC105369167, LOC105369728, LOC105370103, LOC105370532, LOC105370921, LOC105370947, LOC105371062, LOC105371083, LOC105371430, LOC105372295, LOC105372430, LOC105372705, LOC105374796, LOC105376060,
LOC107984643, LOC107984948, LOC107985020, LOC107985532, LOC107986277, LOC115308161, LOC122526780, LOC124900339, LOC124900372, LOC124900430, LOC124901355, LOC124901405, LOC124902108, LOC124902280, LOC124902453, LOC124902769, LOC124903031, LOC124903667, LOC124903670, LOC124903852, LOC124904039, LOC124904048, LOC124904154, LOC124904695, LOC124904917,
LOC124906712, LOC124907725, LOC124909376, LOC127814295, LOC389602, LOC642361, LOH12CR2, LONP1, LONP2, LONRF1, LPAR1, LPAR2, LPCAT1, LPCAT3, LPCAT4, LPGAT1, LPGAT1-AS1, LPIN1, LPIN2, LPP, LPP-AS2, LPXN, LRBA, LRCH4, LRFN4,
LRIF1, LRIG1, LRIG2, LRIG2-DT, LRIG3, LRIG3-DT, LRP10, LRP12, LRP2BP, LRP3, LRP4-AS1, LRP5L, LRP6, LRP8, LRPAP1, LRPPRC, LRR1, LRRC1, LRRC14, LRRC23, LRRC27, LRRC37A3, LRRC37A5P, LRRC37B, LRRC4,
LRRC40, LRRC41, LRRC42, LRRC45, LRRC46, LRRC47, LRRC49, LRRC57, LRRC59, LRRC63, LRRC7, LRRC8A, LRRC8B, LRRC8C, LRRC8C-DT, LRRC8D, LRRCC1, LRRFIP1, LRRFIP2, LRRK1, LRRK2, LRSAM1, LRWD1, LSG1, LSM1,
LSM10, LSM12, LSM14A, LSM14B, LSM2, LSM3, LSM4, LSM5, LSM6, LSM7, LSM8, LSR, LSS, LTA, LTA4H, LTAP1, LTBP1, LTBP3, LTN1, LTO1, LTV1, LUC7L, LUC7L2, LUC7L3, LUZP1,
LY6G5C, LYAR, LYL1, LYPLA1, LYPLA2, LYPLAL1, LYPLAL1-DT, LYRM1, LYRM2, LYRM4, LYSET, LYSMD1, LYSMD2, LYSMD3, LYSMD4, LYST, LZIC, LZTFL1, LZTR1, LZTS2, MACF1, MACIR, MACROD1, MACROH2A1, MAD1L1,
MAD2L1BP, MAD2L2, MADCAM1, MADD, MAEA, MAEL, MAF, MAF1, MAFF, MAFG, MAFTRR, MAGEF1, MAGI1, MAGIX, MAGOH, MAGOH-DT, MAGOHB, MAIP1, MAK16, MALAT1, MALSU1, MALT1, MALT1-AS1, MAML1, MAML3,
MAN1A1, MAN1A2, MAN1B1, MAN1B1-DT, MAN1C1, MAN2A2, MAN2B2, MAN2C1, MANBAL, MANEA, MANEA-DT, MANEAL, MANSC1, MAOA, MAP1LC3B, MAP1S, MAP2K1, MAP2K2, MAP2K3, MAP2K4, MAP2K5, MAP2K5-DT, MAP2K7, MAP3K1, MAP3K10,
MAP3K11, MAP3K12, MAP3K13, MAP3K14, MAP3K21, MAP3K3, MAP3K4, MAP3K7, MAP3K7CL, MAP3K8, MAP3K9, MAP3K9-DT, MAP4K1, MAP4K3, MAP4K3-DT, MAP4K4, MAP7D1, MAP7D3, MAP9, MAPDA, MAPK1, MAPK10, MAPK12, MAPK14, MAPK3,
MAPK6, MAPK6-DT, MAPK7, MAPK8, MAPK8IP3, MAPK9, MAPK9-DT, MAPKAP1, MAPKAPK3, MAPKAPK5, MAPKAPK5-AS1, MAPKBP1, MAPRE2, MARCHF10, MARCHF2, MARCHF3, MARCHF5, MARCHF6, MARCHF6-DT, MARCHF7, MARCHF8, MARCHF9, MARF1, MARK1, MARK2,
MARK3, MARK4, MARS1, MARS2, MARVELD1, MAST2, MAST4, MASTL, MAT2A, MAT2B, MATCAP1, MATN1-AS1, MATR3, MAU2, MAX, MAZ, MBD1, MBD2, MBD3, MBD3L1, MBD5, MBD6, MBIP, MBLAC2, MBNL1,
MBNL1-AS1, MBNL3, MBOAT2, MBP, MBTD1, MBTPS1, MBTPS2, MCAT, MCCC1, MCCC2, MCEE, MCFD2, MCL1, MCM10, MCM2, MCM3, MCM3AP, MCM3AP-AS1, MCM4, MCM5, MCM6, MCM7, MCM8-AS1, MCM9, MCMBP,
MCOLN1, MCPH1, MCPH1-DT, MCRIP1, MCRIP2, MCRS1, MCTP2, MCTS1, MCTS2, MCUB, MDFIC, MDGA2, MDH1, MDH1B, MDH2, MDK, MDM2, MDM4, MDN1, MDP1, ME2, MEA1, MEAF6, MECP2, MECR,
MED1, MED11, MED12, MED13, MED13L, MED14, MED15, MED16, MED17, MED18, MED19, MED20, MED21, MED22, MED23, MED25, MED26, MED27, MED28, MED28-DT, MED30, MED31, MED4, MED6, MED8,
MED9, MEF2A, MEF2C, MEF2C-AS1, MEF2D, MEGF6, MEGF8, MEGF9, MEIG1, MEIS1, MELK, MELTF, MEMO1, MEN1, MEPCE, MET, METAP1, METAP2, METRN, METTL1, METTL14, METTL14-DT, METTL15, METTL16, METTL17,
METTL21A, METTL23, METTL25, METTL25B, METTL26, METTL2A, METTL2B, METTL3, METTL4, METTL5, METTL6, METTL8, METTL9, MEX3A, MEX3B, MEX3C, MFAP1, MFAP3, MFF, MFF-DT, MFHAS1, MFN1, MFN2, MFSD1, MFSD11,
MFSD12, MFSD2B, MFSD6, MFSD8, MGA, MGAT1, MGAT2, MGAT4A, MGAT4B, MGAT5, MGLL, MGME1, MGMT, MGRN1, MGST3, MHENCR, MIA2, MIA2-AS1, MIA3, MIB1, MIB2, MICA, MICAL1, MICAL2, MICAL3,
MICALL1, MICALL2, MICB, MICOS10, MICOS10-DT, MICU1, MICU2, MICU3, MID1, MIDEAS-AS1, MIDN, MIEF1, MIEF2, MIEN1, MIER1, MIER3, MIF, MIF4GD, MIF4GD-DT, MIIP, MILIP, MIMS1, MIMS2, MINCR, MINDY1,
MINDY2, MINDY2-DT, MINK1, MIOS, MIPEP, MIPEPP3, MIPOL1, MIR1302-3, MIR130AHG, MIR142HG, MIR1470, MIR152, MIR153-1, MIR1538, MIR155HG, MIR17HG, MIR191, MIR193A, MIR193BHG, MIR210, MIR210HG, MIR2113HG, MIR22HG, MIR23A, MIR27A,
MIR3124, MIR3143, MIR3153, MIR3178, MIR3181, MIR3188, MIR3190, MIR320A, MIR345, MIR3613, MIR3661, MIR3665, MIR3678, MIR378A, MIR378D2HG, MIR3913-1, MIR3928, MIR3936HG, MIR3939, MIR425, MIR4434, MIR4449, MIR4453HG, MIR4458HG, MIR4470,
MIR4479, MIR4482, MIR4487, MIR4507, MIR4512, MIR4515, MIR4521, MIR4522, MIR4530, MIR4538, MIR4539, MIR4638, MIR4710, MIR4727, MIR4733, MIR4733HG, MIR4734, MIR4754, MIR4757, MIR5087, MIR5091, MIR5188, MIR548AL, MIR548AW, MIR5696,
MIR584, MIR6090, MIR616, MIR638, MIR6781, MIR6790, MIR6853, MIR7155, MIR760, MIR933, MIRLET7I, MIS12, MIS18A, MIS18BP1, MISFA, MISP3, MITD1, MITF, MIX23, MKI67, MKKS, MKLN1-AS, MKNK1, MKNK2, MKRN1,
MKRN2, MKS1, MLEC, MLF2, MLH1, MLLT1, MLLT3, MLST8, MLX, MLXIP, MMAB, MMACHC, MMADHC, MMD, MMP24OS, MMS19, MMS22L, MMUT, MNAT1, MND1, MNT, MOAP1, MOB1A, MOB1B, MOB3A,
MOB3C, MOB4, MOCS2, MOCS2-DT, MOCS3, MON1A, MON1B, MON2, MORC2, MORC3, MORF4L1, MORF4L2, MORN1, MORN2, MORN5, MOSMO, MOSPD1, MOSPD2, MOSPD3, MPC1, MPC2, MPDU1, MPDU1-AS1, MPG, MPHOSPH10,
MPHOSPH9, MPLKIP, MPND, MPP1, MPP3, MPPE1, MPRIP, MPST, MPV17, MPZL1, MPZL3, MRC2, MRE11, MRFAP1L1, MRFAP1L2, MRGBP, MRI1, MRM1, MRM2, MRM3, MRNIP, MRNIP-DT, MROH1, MROH8, MRPL1,
MRPL10, MRPL11, MRPL12, MRPL13, MRPL15, MRPL16, MRPL17, MRPL18, MRPL19, MRPL2, MRPL20, MRPL20-AS1, MRPL21, MRPL22, MRPL24, MRPL27, MRPL28, MRPL3, MRPL30, MRPL32, MRPL33, MRPL34, MRPL35, MRPL36, MRPL37,
MRPL38, MRPL39, MRPL4, MRPL40, MRPL42, MRPL43, MRPL44, MRPL46, MRPL47, MRPL48, MRPL49, MRPL50, MRPL51, MRPL52, MRPL53, MRPL54, MRPL55, MRPL57, MRPL58, MRPL9, MRPS10, MRPS11, MRPS12, MRPS14, MRPS15,
MRPS16, MRPS17, MRPS18B, MRPS18C, MRPS2, MRPS21, MRPS22, MRPS23, MRPS24, MRPS25, MRPS27, MRPS28, MRPS30, MRPS30-DT, MRPS31, MRPS31P5, MRPS33, MRPS34, MRPS35, MRPS5, MRPS6, MRPS7, MRRF, MRS2, MRTFA,
MRTFB, MRTO4, MSANTD2, MSANTD2-AS1, MSANTD3, MSH3, MSH5, MSH5-SAPCD1, MSH6, MSL1, MSL2, MSL3, MSRA, MSRB1, MSRB2, MSRB3, MST1, MSTO1, MT-ND1, MT-ND5, MT-TH, MT-TL1, MT-TL2, MT-TP, MT-TS2,
MTA2, MTA3, MTAP, MTBP, MTCH1, MTCH2, MTCL1, MTCL2, MTCO3P12, MTCP1, MTDH, MTERF1, MTERF2, MTERF3, MTF1, MTF2, MTFMT, MTFR1L, MTG1, MTG2, MTHFD1, MTHFD1L, MTHFD2L, MTHFR, MTHFS,
MTHFSD, MTIF2, MTIF3, MTLN, MTM1, MTMR10, MTMR14, MTMR2, MTMR3, MTMR4, MTMR9, MTNAP1, MTND1P15, MTND5P11, MTO1, MTPAP, MTPN, MTR, MTRES1, MTREX, MTRF1, MTRF1L, MTRFR, MTRR, MTURN,
MTUS1, MTX1, MTX2, MUL1, MUS81, MUTYH, MVB12A, MVB12B, MVD, MVK, MXD1, MXD4, MXI1, MXRA7, MYADM, MYB, MYBBP1A, MYBL1, MYCBP, MYCBP2, MYCBP2-AS1, MYCBPAP, MYCN, MYD88, MYDGF,
MYG1, MYH10, MYL11, MYL12-AS1, MYL12A, MYL12B, MYL5, MYL6, MYL6B, MYL6B-AS1, MYNN, MYO18A, MYO19, MYO1B, MYO1C, MYO1E, MYO5A, MYO6, MYO9A, MYO9B, MYSM1, MZT2A, MZT2B, N4BP1, N4BP2,
N4BP2L2, NAA10, NAA15, NAA16, NAA20, NAA25, NAA30, NAA35, NAA38, NAA50, NAA60, NAA80, NAAA, NAALADL2, NAB1, NAB2, NABP1, NABP2, NACA, NACC1, NADK, NADK2, NAE1, NAF1, NAGA,
NAGK, NAGLU, NAGPA, NAGPA-AS1, NAIF1, NAMPT, NAMPT-AS1, NANOS1, NANP, NAP1L1, NAP1L4, NAPA, NAPB, NAPEPLD, NAPG, NARF, NARF-AS2, NARS1, NARS2, NAT10, NAT14, NAT9, NATD1, NAV2, NAXD,
NAXE, NBAS, NBEAL1, NBEAL2, NBN, NBPF11, NBPF12, NBPF25P, NBPF3, NBPF9, NBR1, NBR2, NCAM1-AS2, NCAPD2, NCAPD3, NCAPG, NCAPG2, NCAPH, NCAPH2, NCBP1, NCBP2, NCBP2AS2, NCBP3, NCDN, NCEH1,
NCK1, NCK1-DT, NCK2, NCKAP5L, NCOA1, NCOA2, NCOA3, NCOA4, NCOA5, NCOA6, NCOA7, NCOR1, NCSTN, NDC1, NDC80, NDE1, NDEL1, NDNF, NDOR1, NDRG1, NDST2, NDUFA10, NDUFA11, NDUFA12, NDUFA13,
NDUFA2, NDUFA3, NDUFA5, NDUFA6-DT, NDUFA7, NDUFA8, NDUFA9, NDUFAB1, NDUFAF1, NDUFAF3, NDUFAF4, NDUFAF5, NDUFAF6, NDUFAF7, NDUFAF8, NDUFB1, NDUFB10, NDUFB11, NDUFB2, NDUFB2-AS1, NDUFB3, NDUFB5, NDUFB6, NDUFB7, NDUFB8,
NDUFB9, NDUFC1, NDUFC2, NDUFC2-KCTD14, NDUFS1, NDUFS2, NDUFS3, NDUFS4, NDUFS5, NDUFS6, NDUFS7, NDUFV1, NDUFV1-DT, NDUFV2, NDUFV2-AS1, NDUFV3, NEAT1, NECAB3, NECAP1, NECTIN1, NECTIN2, NECTIN3, NEDD1, NEDD4, NEDD4L,
NEDD8, NEDD8-MDP1, NEIL2, NEIL3, NEK1, NEK11, NEK2, NEK2-DT, NEK3, NEK4, NEK6, NEK7, NEK8, NEK9, NELFA, NELFB, NELFE, NEMF, NEMP1, NEMP2, NEMP2-DT, NENF, NEO1, NEPRO-AS1, NET1,
NEU1, NEU3, NEUID, NEURL1B, NEURL2, NEURL4, NF1, NF2, NFAT5, NFATC1, NFATC3, NFE2L1, NFE2L1-DT, NFE2L2, NFE2L3, NFIA, NFIB, NFIC, NFIL3, NFIX, NFKB1, NFKB2, NFKBIA, NFKBIB, NFKBIZ,
NFRKB, NFS1, NFU1, NFX1, NFYA, NFYB, NFYC, NGDN, NGLY1, NGRN, NHEJ1, NHERF1, NHLRC2, NHLRC3, NHP2, NHSL1, NIBAN2, NICOL1, NIF3L1, NIFK, NIFK-AS1, NIN, NIP7, NIPA1, NIPA2,
NIPAL1, NIPAL2, NIPBL, NIPSNAP1, NIPSNAP2, NIPSNAP3A, NIPSNAP3B, NISCH, NIT1, NKAIN2, NKAIN3, NKAIN4, NKAP, NKAPD1, NKAPP1, NKD2, NKIRAS1, NKIRAS2, NKRF, NKTR, NLE1, NLGN1, NLGN2, NLK, NLN,
NLRC5, NLRX1, NMD3, NME1, NME1-NME2, NME2, NME4, NME6, NME7, NME9, NMNAT1, NMRAL1, NMRK1, NMT1, NMT2, NOAZFP, NOB1, NOC2L, NOC3L, NOC4L, NOCT, NOD1, NOL10, NOL11, NOL12,
NOL3, NOL4, NOL6, NOL7, NOL8, NOL9, NOLC1, NOM1, NONO, NOP10, NOP14, NOP16, NOP53, NOP56, NOP58, NOP9, NOPCHAP1, NOSIP, NOTCH2NLA, NOXA1, NOXO1, NPAT, NPC1, NPC2, NPEPPSP1,
NPHP1, NPHP3, NPHP3-AS1, NPHP4, NPIPB2, NPL, NPLOC4, NPM3, NPRL2, NPRL3, NPTN, NPW, NQO2, NQO2-AS1, NR1D2, NR1H2, NR1H3, NR2C1, NR2C2, NR2C2AP, NR2F6, NR3C1, NR3C2, NR4A1, NR4A2,
NR6A1, NRAS, NRAV, NRBP1, NRBP2, NRDC, NRDE2, NREP, NRG4, NRIP1, NRL, NRM, NRP1, NRROS, NRSN2, NSA2, NSD1, NSD2, NSD3, NSDHL, NSFL1C, NSL1, NSMAF, NSMCE2, NSMCE4A,
NSRP1, NSUN2, NSUN4, NSUN5, NSUN6, NT5C, NT5C3A, NT5DC2, NT5DC3, NT5E, NT5M, NTAN1, NTMT1, NTN4, NTPCR, NTRK2, NUB1, NUBP1, NUBP2, NUBPL, NUCB2, NUCLEOLIN, NUDC, NUDCD1, NUDCD2,
NUDCD3, NUDT1, NUDT14, NUDT16-DT, NUDT16L1, NUDT17, NUDT18, NUDT19, NUDT2, NUDT21, NUDT3, NUDT4, NUDT5, NUDT6, NUDT8, NUDT9, NUF2, NUFIP1, NUMBL, NUP107, NUP133, NUP153, NUP160, NUP188, NUP205,
NUP214, NUP37, NUP42, NUP43, NUP50, NUP50-DT, NUP54, NUP62, NUP85, NUP88, NUP93, NUP93-DT, NUP98, NUS1, NUSAP1, NUTF2, NUTM1, NUTM2A-AS1, NUTM2B-AS1, NVL, NXF1, NXN, NXPE3, NXT1, NXT2,
NYAP1, OARD1, OAS3, OAZ1, OAZ3, OBI1, OCEL1, OCIAD1, ODAD1, ODAD3, ODAD4, ODC1, ODF2, ODR4, OFD1, OGA, OGDH, OGFOD1, OGFOD2, OGFOD3, OGFR, OGFRL1, OGG1, OGT, OIP5,
OLA1, OPA1, OPN3, OPTN, ORAI1, ORC1, ORC2, ORC3, ORC4, ORC5, ORMDL1, ORMDL2, ORMDL3, OS9, OSBPL11, OSBPL3, OSBPL8, OSBPL9, OSCAR, OSER1, OSER1-DT, OSGEP, OSGEPL1, OSGEPL1-AS1, OSGIN2,
OST4, OSTC, OSTF1, OSTM1, OTUB1, OTUD1, OTUD3, OTUD4, OTUD5, OTUD6B, OTUD6B-AS1, OTUD7A, OTUD7B, OTULIN, OTULIN-DT, OVCA2, OXA1L, OXA1L-DT, OXLD1, OXNAD1, OXR1, OXSM, OXSR1, P2RX4, P2RX5,
P2RX5-TAX1BP3, P3H1, P3H4, P4HA1, P4HB, P4HTM, PA2G4, PAAF1, PABIR1, PABIR2, PABIR3, PABPC1, PABPC1L, PABPC4, PABPN1, PACRG, PACRGL, PACS1, PACS2, PACSIN2, PACSIN3, PAFAH1B1, PAFAH1B3, PAFAH2, PAIP1,
PAIP2, PAIP2B, PAK1, PAK1IP1, PAK4, PALB2, PALLD, PALS1, PALS2, PAM, PAM16, PAN2, PAN3, PANK1, PANK1-AS1, PANK2, PANK3, PANK4, PANX1, PAOX, PAPOLA, PAPOLG, PAPSS1, PAPSS2, PAQR3,
PAQR4, PAQR8, PAQR9, PAQR9-AS1, PARAIL, PARD3B, PARD6A, PARD6B, PARD6G-AS1, PARG, PARGP1, PARK7, PARN, PARP1, PARP10, PARP11, PARP12, PARP14, PARP16, PARP2, PARP3, PARP4, PARP6, PARP8, PARP9,
PARPBP, PARS2, PARVB, PASK, PATL1, PATL1-DT, PATZ1, PAWR, PAX5, PAX6, PAX8, PAX8-AS1, PAXBP1, PAXBP1-AS1, PAXIP1, PAXIP1-DT, PBK, PBLD, PBRM1, PBX2, PBX3, PC, PCBD1, PCBD2, PCBP1,
PCBP1-AS1, PCBP2, PCBP4, PCCB, PCDH8, PCDH9, PCGF1, PCGF2, PCGF3, PCGF5, PCID2, PCIF1, PCK2, PCLAF, PCM1, PCMT1, PCMTD1, PCMTD2, PCNA, PCNP, PCNT, PCNX3, PCNX4, PCNX4-DT, PCSK4,
PCSK7, PCYOX1, PCYOX1L, PCYT1A, PCYT2, PDAP1, PDCD10, PDCD11, PDCD2, PDCD2L, PDCD5, PDCD6, PDCD6IP, PDCD7, PDCL, PDE3A, PDE3B, PDE4A, PDE5A, PDE6D, PDE8A, PDGFC, PDGFRB, PDHA1, PDHB,
PDIA3, PDIA4, PDIA5, PDIK1L, PDK1, PDK3, PDLIM2, PDLIM7, PDP1, PDPK1, PDPR2P, PDRG1, PDS5A, PDS5B, PDSS1, PDSS2, PDXDC1, PDXDC2P, PDXDC2P-NPIPB14P, PDXK, PDXP-DT, PDZD2, PDZD7, PDZD8, PEAK1,
PEBP4, PEDS1, PEDS1-UBE2V1, PEF1, PELI1, PELI2, PELI3, PELP1, PELP1-DT, PEPD, PER1, PER2, PER3, PES1, PET100, PET117, PEX1, PEX10, PEX11B, PEX12, PEX13, PEX14, PEX16, PEX2, PEX26,
PEX3, PEX39, PEX5, PEX5L, PEX6, PEX7, PFAS, PFDN2, PFDN4, PFDN5, PFKFB3, PFKFB3-AS1, PFKFB4, PFKM, PFKP, PFN1, PFN2, PFN4, PGAM1, PGAM5, PGAP2, PGAP3, PGAP6, PGBD2, PGBD4,
PGD, PGGT1B, PGK1, PGLS, PGLS-DT, PGM1, PGM2, PGM2L1, PGM3, PGM5, PGP, PGPEP1, PGRMC2, PGS1, PHACTR4, PHAF1, PHB1, PHB2, PHC2, PHETA1, PHF1, PHF10, PHF12, PHF13, PHF14,
PHF19, PHF2, PHF20, PHF20L1, PHF21A, PHF23, PHF24, PHF3, PHF5A, PHF6, PHF7, PHF8, PHIP, PHKA2, PHKB, PHKG2, PHLPP1, PHLPP2, PHOSPHO1, PHOSPHO2, PHPT1, PHRF1, PHTF1, PHYH, PHYKPL,
PI4K2A, PI4KA, PI4KB, PIAS1, PIAS2, PIAS3, PIAS4, PIBF1, PICK1, PIDD1, PIERCE1, PIERCE2, PIEZO1, PIF1, PIGA, PIGB, PIGBOS1, PIGC, PIGG, PIGK, PIGL, PIGM, PIGN, PIGO, PIGO-AS1,
PIGP, PIGQ, PIGS, PIGT, PIGU, PIGV, PIGW, PIGX, PIGZ, PIH1D1, PIH1D2, PIK3AP1, PIK3C2A, PIK3CA, PIK3CA-DT, PIK3CB, PIK3IP1, PIK3R1, PIK3R2, PIK3R3, PIK3R4, PIKFYVE, PIM2, PIM3, PIN1,
PIN1-DT, PIN4, PINK1, PINX1, PIP4K2A, PIP4K2B, PIP4P1, PIP4P2, PIP5K1A, PIP5K1B, PIP5K1C, PIP5KL1, PIPOX, PISD, PITHD1, PITPNA, PITPNA-AS1, PITPNB, PITPNC1, PITPNM1, PIWIL4, PIWIL4-AS1, PJA2, PJVK, PKD1P6,
PKD2, PKDCC, PKIA, PKIG, PKM, PKMYT1, PKN2, PKNOX1, PKP4, PLA2G12A, PLA2G15, PLA2G4E-AS1, PLAA, PLAC8, PLAG1, PLAGL1, PLAUR, PLBD2, PLCG1, PLCL2, PLD2, PLD3, PLD6, PLEC, PLEKHA2,
PLEKHA3, PLEKHA5, PLEKHA8, PLEKHA8P1, PLEKHF2, PLEKHG2, PLEKHG4, PLEKHH3, PLEKHJ1, PLEKHM1P1, PLEKHM2, PLEKHM3, PLEKHO1, PLGRKT, PLIN2, PLK2, PLK4, PLOD1, PLOD2, PLOD3, PLPBP, PLPP1, PLPP5, PLRG1, PLS1,
PLSCR3, PLSCR4, PLTP, PLVAP, PLXDC1, PLXDC2, PLXNB1, PLXNC1, PMAIP1, PMEL, PMPCA, PMS1, PMS2, PMS2P3, PMS2P4, PMVK, PNISR, PNKD, PNKP, PNMT, PNN, PNO1, PNP, PNPLA2, PNPLA4,
PNPLA6, PNPLA7, PNPLA8, PNPT1, PNRC1, PNRC1-DT, PNRC2, POC1B-GALNT4, POC5, POFUT1, POFUT3, POGK, POGLUT1, POGZ, POLA1, POLB, POLD1, POLD2, POLD3, POLDIP3, POLE, POLE2, POLE3, POLG, POLG-DT,
POLG2, POLH, POLK, POLL, POLR1A, POLR1B, POLR1C, POLR1E, POLR1F, POLR1G, POLR1H, POLR1HASP, POLR2B, POLR2C, POLR2D, POLR2E, POLR2F, POLR2H, POLR2I, POLR2J, POLR2J2, POLR2J2-UPK3BL1, POLR2J3-UPK3BL2, POLR2J4, POLR2K,
POLR2L, POLR2M, POLR3A, POLR3B, POLR3C, POLR3D, POLR3E, POLR3F, POLR3G, POLR3GL, POLR3H, POLR3K, POLRMT, POM121, POM121C, POMGNT1, POMGNT2, POMT2, POMZP3, PON2, POP1, POP4, POP5, POPDC1, POPDC1-AS1,
POR, POU3F3, POU4F1, POU6F1, PPA1, PPA2, PPAN, PPAN-P2RY11, PPARA, PPARD, PPAT, PPCDC, PPCS, PPDPF, PPEF1, PPFIA1, PPFIA3, PPFIA4, PPFIBP1, PPFIBP2, PPHLN1, PPIA, PPIB, PPID, PPIF,
PPIG, PPIH, PPIL2, PPIL3, PPIL4, PPIL6, PPIP5K2, PPM1A, PPM1D, PPM1G, PPM1H, PPM1K, PPM1K-DT, PPM1L, PPM1M, PPOX, PPP1CA, PPP1CC, PPP1R10, PPP1R12A, PPP1R12A-AS1, PPP1R12B, PPP1R12C, PPP1R13B, PPP1R13B-DT,
PPP1R13L, PPP1R15A, PPP1R15B, PPP1R16A, PPP1R18, PPP1R2, PPP1R21, PPP1R35, PPP1R35-AS1, PPP1R37, PPP1R3D, PPP1R3E, PPP1R42, PPP1R7, PPP1R8, PPP1R9B, PPP2CA, PPP2CB, PPP2R1A, PPP2R1B, PPP2R2A, PPP2R2D, PPP2R3B, PPP2R3C, PPP2R5A,
PPP2R5B, PPP2R5C, PPP2R5D, PPP2R5E, PPP3CA, PPP3CA-DT, PPP3CB, PPP3CB-AS1, PPP3CC, PPP3R1, PPP4C, PPP4R1, PPP4R2, PPP4R3A, PPP4R3B, PPP4R3B-DT, PPP5C, PPP5D1P, PPP6C, PPP6R2, PPP6R3, PPT1, PPT2, PPT2-EGFL8, PPTC7,
PPWD1, PQBP1, PRADC1, PRAF2, PRANCR, PRC1, PRCC, PRCP, PRDM10, PRDM10-DT, PRDM11, PRDM15, PRDM2, PRDM4, PRDM8, PRDX1, PRDX2, PRDX3, PRDX4, PRDX6, PREB, PRELID1, PRELID2, PRELID3A, PREP,
PREPL, PREX1, PRH1, PRH1-PRR4, PRICKLE1, PRIM2, PRIMPOL, PRKAA1, PRKAB1, PRKAB1-AS1, PRKAB2, PRKACA, PRKAG1, PRKAG2, PRKAR1A, PRKAR1B, PRKAR2A, PRKAR2A-AS1, PRKAR2B, PRKCA, PRKCB, PRKCD, PRKCI, PRKCQ, PRKCQ-AS1,
PRKCSH, PRKD1, PRKD2, PRKD3, PRKD3-DT, PRKDC, PRKN, PRKRA, PRKRIP1, PRMT1, PRMT2IP, PRMT3, PRMT5, PRMT5-DT, PRMT7, PRMT9, PRODHLP, PROM1, PRORP, PRORSD1P, PROS1, PROSER1, PROSER3, PRPF18, PRPF19,
PRPF3, PRPF31, PRPF38A, PRPF38B, PRPF39, PRPF39-DT, PRPF4, PRPF40A, PRPF40B, PRPF6, PRPF8, PRPS2, PRPSAP1, PRPSAP2, PRR12, PRR14, PRR14L, PRR3, PRR4, PRR5, PRRC1, PRRG2, PRRG4, PRRT1, PRSS27,
PRUNE1, PRXL2B, PSAP, PSAT1, PSCA, PSD, PSD3, PSEN1, PSENEN, PSIP1, PSKH1, PSMA1, PSMA2, PSMA3, PSMA3-AS1, PSMA4, PSMA5, PSMA6, PSMA7, PSMB10, PSMB3, PSMB4, PSMB5, PSMB6, PSMB7,
PSMB9, PSMC1, PSMC2, PSMC3, PSMC3IP, PSMC5, PSMD1, PSMD11, PSMD12, PSMD13, PSMD14, PSMD14-DT, PSMD2, PSMD3, PSMD4, PSMD5, PSMD6, PSMD7, PSMD7-DT, PSMD8, PSMD9, PSME1, PSME2, PSME3, PSME3IP1,
PSME4, PSMG1, PSMG2, PSMG3, PSMG3-AS1, PSMG4, PSPC1, PSPH, PSRC1, PSTK, PSTPIP2, PTBP1, PTBP2, PTBP3, PTCD1, PTCD2, PTCD3, PTCH1, PTDSS1, PTDSS2, PTEN, PTER, PTGER4, PTGES2, PTGES2-DT,
PTGES3, PTGES3L, PTGES3L-AARSD1, PTGR3, PTGS1, PTGS2, PTK2, PTK2B, PTMA, PTOV1, PTOV1-AS1, PTP4A2, PTPA, PTPDC1, PTPMT1, PTPN1, PTPN11, PTPN12, PTPN13, PTPN18, PTPN2, PTPN23, PTPN23-DT, PTPN4, PTPN6,
PTPN9, PTPRA, PTPRD, PTPRD-AS1, PTPRD-DT, PTPRE, PTPRG, PTPRK, PTPRM, PTRH1, PTRH2, PTRHD1, PTS, PTTG1, PTTG1IP, PUDP, PUF60, PUM1, PUM2, PUM3, PURA, PURG, PUS1, PUS10, PUS3,
PUS7, PUSL1, PWP1, PWWP2A, PWWP3A, PXDN, PXK, PXMP2, PXN-AS1, PXT1, PYCR1, PYCR2, PYCR3, PYGB, PYGO2, PYM1, PYROXD1, PYROXD2, QDPR, QKI, QNG1, QPCTL, QRICH1, QRSL1, QSER1,
QSOX1, QSOX2, QTGAL, QTRT2, R3HCC1L, R3HDM2, R3HDM2-DT, RAB10, RAB11A, RAB11B-AS1, RAB11FIP1, RAB11FIP2, RAB11FIP3, RAB11FIP5, RAB12, RAB13, RAB18, RAB1A, RAB1B, RAB21, RAB22A, RAB23, RAB24, RAB26, RAB27A,
RAB28, RAB29, RAB2A, RAB2B, RAB30, RAB30-DT, RAB33A, RAB33B, RAB33B-AS1, RAB35, RAB35-AS1, RAB3A, RAB3D, RAB3GAP1, RAB3GAP2, RAB3IP, RAB3IP-DT, RAB40C, RAB4A, RAB4A-AS1, RAB4B, RAB5A, RAB5B, RAB5C, RAB7A,
RAB9A, RABAC1, RABEP1, RABEP2, RABEPK, RABGAP1, RABGAP1L, RABGAP1L-DT, RABGEF1, RABGGTA, RABGGTB, RABL2A, RABL2B, RABL3, RABL6, RAC3, RACK1, RAD17, RAD18, RAD21, RAD21-AS1, RAD23A, RAD23B, RAD50, RAD51,
RAD51-AS1, RAD51AP1, RAD51D, RAD52, RAD54L, RAD9A, RAD9B, RAE1, RAET1K, RAF1, RAG1, RAI1, RALA, RALB, RALBP1, RALGAPA1, RALGAPB, RALGDS, RALGPS1, RALGPS2, RALY, RAMAC, RAN, RANBP1, RANBP10,
RANBP2, RANBP3-DT, RANBP6, RANBP9, RANGAP1, RANGRF, RAP1B, RAP1GAP, RAP1GDS1, RAP2B, RAP2C, RAP2C-AS1, RAPGEF2, RAPGEF3, RAPGEF6, RAPGEFL1, RAPH1, RARA, RARG, RARS1, RARS2, RASA1, RASA2, RASAL2, RASAL2-AS1,
RASGEF1B, RASIP1, RASL11A, RASSF1, RASSF4, RASSF5, RASSF7, RAVER1, RAVER2, RB1, RB1-DT, RB1CC1, RBAK, RBAK-RBAKDN, RBBP4, RBBP5, RBBP6, RBBP7, RBCK1, RBFA, RBIS, RBKS, RBL1, RBL2, RBM10,
RBM12, RBM12B, RBM12B-DT, RBM14, RBM14-RBM4, RBM15, RBM15-AS1, RBM15B, RBM17, RBM18, RBM19, RBM20, RBM22, RBM23, RBM24, RBM25, RBM26, RBM26-AS1, RBM27, RBM27-POU4F3, RBM28, RBM3, RBM33, RBM33-DT, RBM34,
RBM38, RBM39, RBM4, RBM42, RBM45, RBM48, RBM4B, RBM5, RBM6, RBM7, RBM8A, RBMS1, RBMX, RBPJ, RBSN, RBX1, RC3H1-DT, RC3H2, RCAN1, RCBTB1, RCBTB2, RCC1, RCC1L, RCC2, RCCD1,
RCE1, RCHY1, RCL1, RCN1, RCN2, RCOR1, RCOR3, RDH10, RDH11, RDH13, RECQL, RECQL4, RECQL5, REEP3, REEP4, REEP5, REEP6, REL, REL-DT, RELA, RELL1, REPIN1, REPS1, RER1, RERE,
RESF1, REST, RETREG2, RETSAT, REV1, REV3L, REX1BD, REXO1, REXO2, REXO4, REXO5, RFC1, RFC2, RFC3, RFC4, RFC5, RFESD, RFFL, RFK, RFNG, RFPL2, RFT1, RFTN1, RFWD3, RFX1,
RFX2, RFX3, RFX5, RFX5-AS1, RFX7, RFXANK, RGL2, RGMB-AS1, RGP1, RGPD6, RGS10, RGS12, RGS16, RGS2, RGS5, RGS7, RGS9, RGS9BP, RHBDD2, RHBDD3, RHCE, RHEB, RHEBL1, RHNO1, RHOA,
RHOB, RHOBTB2, RHOBTB3, RHOC, RHOF, RHOG, RHOQ, RHOT1, RHOT2, RHPN1, RHPN1-AS1, RIBC1, RIBC2, RIC1, RIC8A, RIC8B, RICTOR, RIGI, RILP, RILPL1, RIMKLA, RIMKLB, RIMOC1, RIMS2, RING1,
RIOK1, RIOK3, RIOX1, RIOX2, RIPK1, RIPK2, RIPOR1, RIPOR2, RIPOR3, RIT1, RITA1, RLF, RLIG1, RLIM, RMC1, RMDN1, RMDN2, RMDN3, RMI1, RMI2, RMND1, RMND5A, RMND5B, RMP24, RMP64,
RMRP, RN7SK, RN7SKP114, RN7SKP175, RN7SL1, RN7SL2, RN7SL471P, RN7SL521P, RN7SL68P, RN7SL832P, RNA5SP146, RNA5SP283, RNA5SP530, RNASE11, RNASE4, RNASEH1, RNASEH1-DT, RNASEH2A, RNASEH2B, RNASEH2C, RNASEK, RNASEK-C17orf49, RND2, RNF10, RNF103,
RNF103-CHMP3, RNF11, RNF111, RNF113A, RNF114, RNF115, RNF121, RNF122, RNF123, RNF126, RNF13, RNF130, RNF135, RNF138, RNF139, RNF139-DT, RNF14, RNF141, RNF145, RNF149, RNF152, RNF166, RNF167, RNF168, RNF169,
RNF170, RNF185, RNF187, RNF19A, RNF19B, RNF2, RNF212, RNF213, RNF213-AS1, RNF214, RNF215, RNF216, RNF217, RNF217-AS1, RNF220, RNF24, RNF26, RNF31, RNF32, RNF32-DT, RNF38, RNF4, RNF40, RNF41, RNF43
